PMC9528698-NIHMS1835045-supplement-Supp Table 45 20.Xlsx-Control TTN-Gene TTN
Homo sapiens, Enrichr library Rummagene kinases

Study: PMC9528698
Set type: gene sets mined from supplementary tables of open-access papers
Resource: https://rummagene.com/

Genes (27):
STAT4, GCNT2, NAMPT, CR1, IFI27, CR1L, FTH1, RBM20, WARS1, ADGRE2, SLC2A3, IFI27L1, CEMIP2, SLC2A14, DOCK10, JUNB, HSPB7, EPB41L3, CXCL10, MSR1, HIF1A, ADGRE5, FAM20A, HIVEP1, IFI27L2,
CCL2, GRXCR2
